metaphase plate
Homo sapiens, Harmonizome dataset COMPARTMENTS Text-mining Protein Localization Evidence Scores

The intracellular plane, located halfway between the poles of the spindle, where chromosomes align during metaphase of mitotic or meiotic nuclear division. (Gene Ontology, GO_0070090)

Set type: cellular component
Association: protein-cellular component associations from automated text-mining of biomedical literature
Measurement: association by text-mining

Genes (128):
- BUB1B (BUB1 mitotic checkpoint serine/threonine kinase B)
- CENPE (centromere protein E)
- KIF4A (kinesin family member 4A)
- ZW10 (zw10 kinetochore protein)
- BUB1 (BUB1 mitotic checkpoint serine/threonine kinase)
- KIF18A (kinesin family member 18A)
- HAUS1 (HAUS augmin like complex subunit 1)
- AURKB (aurora kinase B)
- CDC20 (cell division cycle 20)
- GSTCD (glutathione S-transferase C-terminal domain containing)
- CENPF (centromere protein F)
- EIF4E3 (eukaryotic translation initiation factor 4E family member 3)
- BUB3 (BUB3 mitotic checkpoint protein)
- ORC6 (origin recognition complex subunit 6)
- PLK1 (polo like kinase 1)
- CCNB1IP1 (cyclin B1 interacting protein 1)
- CDK1 (cyclin dependent kinase 1)
- MTBP (MDM2 binding protein)
- SACK1D (scaffolding CK1 anchoring protein D)
- ESPL1 (extra spindle pole bodies like 1, separase)
- GRWD1 (glutamate rich WD repeat containing 1)
- EIF4E1B (eukaryotic translation initiation factor 4E family member 1B)
- EIF4E2 (eukaryotic translation initiation factor 4E family member 2)
- HTR1E (5-hydroxytryptamine receptor 1E)
- NUMA1 (nuclear mitotic apparatus protein 1)
- ADAP2 (ArfGAP with dual PH domains 2)
- NUP188 (nucleoporin 188)
- INCENP (inner centromere protein)
- DLGAP5 (DLG associated protein 5)
- WEE1 (WEE1 G2 checkpoint kinase)
- CHD6 (chromodomain helicase DNA binding protein 6)
- CDC34 (cell division cycle 34, ubiquitin conjugating enzyme)
- MAD1L1 (mitotic arrest deficient 1 like 1)
- NUF2 (NUF2 component of NDC80 kinetochore complex)
- SKA2 (spindle and kinetochore associated complex subunit 2)
- CHEK1 (checkpoint kinase 1)
- TRIP13 (thyroid hormone receptor interactor 13)
- RAD21 (RAD21 cohesin complex component)
- CENPQ (centromere protein Q)
- MEI1 (meiotic double-stranded break formation protein 1)
- KIF22 (kinesin family member 22)
- PTTG1 (PTTG1 regulator of sister chromatid separation, securin)
- MOB2 (MOB kinase activator 2)
- CIB3 (calcium and integrin binding family member 3)
- ERH (ERH mRNA splicing and mitosis factor)
- CLIP1 (CAP-Gly domain containing linker protein 1)
- CDCA5 (cell division cycle associated 5)
- TPRG1L (tumor protein p63 regulated 1 like)
- TLX1 (T cell leukemia homeobox 1)
- NDC80 (NDC80 kinetochore complex component)
- NIPBL (NIPBL cohesin loading factor)
- SGO2 (shugoshin 2)
- ERCC6L (ERCC excision repair 6 like DNA helicase)
- SKA1 (spindle and kinetochore associated complex subunit 1)
- NCBP1 (nuclear cap binding protein subunit 1)
- UBR1 (ubiquitin protein ligase E3 component n-recognin 1)
- DCTN1 (dynactin subunit 1)
- SPC24 (SPC24 component of NDC80 kinetochore complex)
- VRK1 (VRK serine/threonine kinase 1)
- SPC25 (SPC25 component of NDC80 kinetochore complex)
- DIAPH2 (diaphanous related formin 2)
- CENPS (centromere protein S)
- STK3 (serine/threonine kinase 3)
- CCNB1 (cyclin B1)
- AKAP8 (A-kinase anchoring protein 8)
- CHD7 (chromodomain helicase DNA binding protein 7)
- SPAG5 (sperm associated antigen 5)
- STK26 (serine/threonine kinase 26)
- AJUBA (ajuba LIM protein)
- SMC3 (structural maintenance of chromosomes 3)
- ZWILCH (zwilch kinetochore protein)
- MAP1S (microtubule associated protein 1S)
- PDE3A (phosphodiesterase 3A)
- CLASP1 (cytoplasmic linker associated protein 1)
- DCTN2 (dynactin subunit 2)
- FOXN1 (forkhead box N1)
- MPEG1 (macrophage expressed 1)
- PAFAH1B1 (platelet activating factor acetylhydrolase 1b regulatory subunit 1)
- SGTA (small glutamine rich tetratricopeptide repeat co-chaperone alpha)
- GOLGA4 (golgin A4)
- NPAS4 (neuronal PAS domain protein 4)
- CENPB (centromere protein B)
- CDC25C (cell division cycle 25C)
- BAG6 (BAG cochaperone 6)
- MYCL (MYCL proto-oncogene, bHLH transcription factor)
- DNAH12 (dynein axonemal heavy chain 12)
- DNAH14 (dynein axonemal heavy chain 14)
- DYNC1H1 (dynein cytoplasmic 1 heavy chain 1)
- KIF11 (kinesin family member 11)
- SEPTIN2 (septin 2)
- DNAH5 (dynein axonemal heavy chain 5)
- PAK4 (p21 (RAC1) activated kinase 4)
- MUTYH (mutY DNA glycosylase)
- SNX9 (sorting nexin 9)
- TERF2 (telomeric repeat binding factor 2)
- RPL3 (ribosomal protein L3)
- CHL1 (cell adhesion molecule L1 like)
- PTPA (protein phosphatase 2 phosphatase activator)
- CENPH (centromere protein H)
- H3-7 (H3.7 histone (putative))
- H3-3A (H3.3 histone A)
- H3-3B (H3.3 histone B)
- TNKS (tankyrase)
- ZFY (zinc finger protein Y-linked)
- USE1 (unconventional SNARE in the ER 1)
- UBE2H (ubiquitin conjugating enzyme E2 H)
- DNAH9 (dynein axonemal heavy chain 9)
- KIF2C (kinesin family member 2C)
- TACC3 (transforming acidic coiled-coil containing protein 3)
- CDCA8 (cell division cycle associated 8)
- GSTT4 (glutathione S-transferase theta 4)
- CENPA (centromere protein A)
- CHMP2A (charged multivesicular body protein 2A)
- GSTT1 (glutathione S-transferase theta 1)
- TLK1 (tousled like kinase 1)
- ILF3 (interleukin enhancer binding factor 3)
- CDC25B (cell division cycle 25B)
- GDF9 (growth differentiation factor 9)
- PPP2CB (protein phosphatase 2 catalytic subunit beta)
- MCM4 (minichromosome maintenance complex component 4)
- SGO1 (shugoshin 1)
- CHD1 (chromodomain helicase DNA binding protein 1)
- SRY (sex determining region Y)
- KIF23 (kinesin family member 23)
- ERCC2 (ERCC excision repair 2, TFIIH core complex helicase subunit)
- RANBP1 (RAN binding protein 1)
- GNE (glucosamine (UDP-N-acetyl)-2-epimerase/N-acetylmannosamine kinase)
- RASSF1 (Ras association domain family member 1)
